Kinase: TTK (TTK protein kinase)
Organism: Homo sapiens
Source: KEA3, NetworKIN library
Content: substrates predicted by NetworKIN

Predicted substrates (858):
AAAS, AATF, ABCA1, ABCG2, ABLIM1, AC107375.3, ACAT1, ACOT1, ADAM17, ADAM9, ADGRB3, ADGRL3, ADRM1, AFF1, AGPAT2, AHSG, AICDA, AIFM1, AIRE, AKAP8L, AKT1, AKT3, ALMS1, ANAPC1, ANAPC10,
ANAPC2, ANAPC5, ANAPC7, ANLN, ANXA2, AP000926.2, AP003115.1, APAF1, APBB1IP, APC, APC2, APEX1, APLP2, APP, AQP1, AR, ARAF, ARAP3, ARFGAP3, ARHGEF7, ARID2, ASPM, ASPSCR1, ASXL1, ATAD2,
ATF1, ATF2, ATL2, ATM, ATN1, ATP2B3, ATR, ATRX, AURKA, AURKAIP1, AURKB, AURKC, AXIN1, BABAM1, BACH1, BAD, BARD1, BAZ1B, BCL10, BCL2, BCL2L1, BCL2L11, BCL2L2, BCR, BECN1,
BIRC6, BLM, BLTP1, BNIP2, BRAF, BRCA1, BRCA2, BRD4, BRIP1, BTK, BUB1, BUB1B, BX276089.2, C3, C5AR1, CA2, CALD1, CAMK2B, CAP1, CAP2, CARD11, CARD9, CASP9, CASR, CAT,
CAVIN2, CBX1, CBX3, CBX4, CBX5, CBX8, CCAR1, CCNA2, CCNB1, CCNB2, CCND1, CCND2, CCND3, CCNE1, CCNE2, CCNG2, CCNH, CCNL1, CCR5, CCR7, CD2AP, CD40, CD40LG, CD44, CD83,
CDC16, CDC20, CDC23, CDC25A, CDC25C, CDC34, CDC5L, CDC6, CDC7, CDCA3, CDCA8, CDH1, CDH11, CDK13, CDK17, CDK2, CDK4, CDK5, CDK6, CDK7, CDK8, CDKN1B, CDT1, CEBPB, CENPC,
CENPE, CENPT, CENPU, CEP135, CEP55, CEP76, CETN2, CHAF1A, CHAF1B, CHAT, CHEK1, CHMP2A, CHUK, CITED1, CKAP5, CKM, CLASP1, CLDN5, CLIP1, CLK4, CLNS1A, CLSPN, CLTA, CLTC, CLTCL1,
CNN1, CNTRL, COL1A2, COPB2, CREB1, CREBBP, CRISP2, CSF1R, CSN2, CSNK1D, CSNK1E, CSNK1G2, CSNK2A1, CTBP1, CTCF, CTNNA1, CTNNA3, CTNNB1, CTR9, CTTN, CUX1, CYBA, CYLD, CYP19A1, CYP3A4,
DAB2, DACH1, DAG1, DBF4, DCK, DCTN1, DCTN2, DDB1, DDX1, DDX3X, DDX5, DDX6, DECR1, DEK, DES, DGCR8, DHPS, DHRS7, DHX9, DIDO1, DKC1, DLGAP5, DMAP1, DMD, DMWD,
DNAJC2, DNMT3B, DNTT, DOCK10, DONSON, DPP4, DPYD, DSN1, DSP, DTL, DYNC1H1, DYNC1I1, DYNC1I2, DYNC1LI1, E2F1, E2F5, E2F8, E4F1, EAPP, ECT2, EED, EEF1A1, EEF1B2, EEF2K, EGFR,
EIF2AK2, EIF2S1, EIF3A, EIF3D, EIF4EBP1, EIF4ENIF1, EIF5A, EMD, EME1, EMSY, ENG, ENSP00000413503, EP300, EPN1, EPS8, ERBB2, ERCC6L, ESPL1, ESR1, EVI5, EXO1, EZH2, F11R, FAAP100, FANCA,
FANCB, FANCD2, FANCE, FANCG, FANCI, FAS, FASN, FBN1, FBXW7, FGF2, FGFR3, FGR, FLNA, FLT1, FLT3, FOS, FOSL1, FOXC2, FOXG1, FOXO1, FOXO3, FPR1, FRS2, FYN, FZR1,
GAPDH, GBF1, GFAP, GH1, GINS2, GJA1, GLI1, GOLGA2, GORASP1, GOT2, GRB10, GRWD1, GSTP1, GTF2I, GTPBP4, GTSE1, GUSB, H1-1, H1-5, H2AX, HASPIN, HCFC1, HIF1A, HIRA, HMGA2,
HNF1A, HNF4A, HNRNPA1, HNRNPD, HNRNPF, HNRNPH1, HNRNPL, HOXC10, HRH1, HSF1, HSP90AA1, HSP90B1, HSPA2, HSPA4, HSPA9, HSPB1, HYOU1, ICAM1, IFI27, IFNGR1, IGF2BP3, IKBKB, IL1R2, IL2RA, IL2RG,
INCENP, INSR, IPO4, IPO5, IPO7, IRAK1, IRAK3, IRF3, IRS1, IRS2, ITGB2, ITGB3BP, JAK1, JAK2, JAK3, JDP2, JUN, JUNB, JUND, KAT7, KCNJ11, KDM1A, KDM2B, KDR, KHDRBS1,
KIF11, KIF14, KIF18A, KIF20A, KIF22, KIF23, KIF2C, KIF3C, KIF4A, KIF5B, KIT, KIZ, KLF1, KMT2A, KNL1, KPNA1, KPNA2, KRR1, KRT5, KRT6C, LATS2, LCK, LCP1, LEF1, LEO1,
LIG1, LIG3, LMNA, LMNB1, LMNB2, LPIN3, LSP1, LTB4R, LYN, MAD1L1, MAD2L1, MAP1S, MAP2, MAP2K1, MAP2K3, MAP2K4, MAP2K5, MAP2K6, MAP2K7, MAP3K1, MAP3K11, MAP3K14, MAP3K4, MAP3K5, MAP3K7,
MAP3K8, MAP4, MAP7D3, MAPK1, MAPK10, MAPK14, MAPK3, MAPK7, MAPK8, MAPK8IP1, MAPK9, MAPRE1, MAPRE3, MARS1, MAX, MBP, MCL1, MCM10, MCM2, MCM4, MCM6, MCMBP, MCPH1, MCRIP2, MDM4,
MED1, MEF2C, MELK, MEN1, MEPCE, MFAP1, MGMT, MINK1, MIR1236, MIS18BP1, MKI67, MLH3, MLLT1, MLPH, MLX, MMP2, MNAT1, MOK, MOV10, MPLKIP, MRE11, MSH6, MTAP, MTDH, MTF2,
MTHFD1, MTOR, MTUS1, MYBL2, MYC, MYCN, MYL9, MYLK, MYOD1, MYOG, NAP1L1, NAP1L4, NAV3, NBN, NCAPD2, NCAPD3, NCAPG, NCAPG2, NCAPH, NCOA2, NCOA3, NCOR1, NDC1, NDC80, NEDD1,
NEIL3, NEK2, NEK6, NEK9, NEO1, NES, NF1, NFATC2, NFATC3, NFIB, NFKBIA, NGFR, NIFK, NINL, NKX2-1, NME1, NOLC1, NONO, NOS3, NOTCH1, NPM1, NR1I2, NR2E3, NSD2, NSL1,
NUCKS1, NUCLEOLIN, NUDC, NUP107, NUP133, NUP160, NUP205, NUP210, NUSAP1, OCLN, OPRM1, ORC1, ORC2, ORC6, OSTF1, OTUD7B, PACSIN3, PAK2, PAK6, PARN, PARP1, PARP4, PBK, PCGF2, PCK2,
PDE4C, PDLIM3, PDLIM7, PDX1, PEBP1, PHC2, PHC3, PHEX, PHIP, PI3, PIK3R1, PIKFYVE, PITPNM1, PKMYT1, PLA2G4A, PLA2G6, PLAU, PLCB1, PLCB3, PLD1, PLD2, PLEC, PLEKHG6, PLK1, PLK4,
PML, PNPT1, POLA1, POLA2, POLD3, POLDIP3, POLE3, POLH, POLK, POLR2A, PPARGC1A, PPM1G, PPP1CC, PPP1R12A, PPP1R13L, PPP1R2, PPP1R8, PRC1, PRCC, PRDM14, PRDM2, PRKAA2, PRKACA, PRKAR2A, PRKAR2B,
PRKCA, PRKCG, PRKCZ, PRKDC, PRL, PRLR, PROM1, PRPF3, PRRC2A, PSEN1, PSMA5, PSMC1, PSMC4, PSMD1, PSMD7, PSMF1, PSRC1, PTEN, PTPN3, PUF60, PURA, RAB3GAP2, RABGAP1, RABGGTB, RACGAP1,
RAD18, RAD21, RAD50, RAD51, RAD51AP1, RAD52, RAF1, RALBP1, RANBP1, RANBP2, RANGAP1, RARA, RASSF1, RB1, RBBP8, RBL1, RBL2, RBM10, RBM15, RCC2, RDH11, RELA, RELB, REV3L, RFC3,
RGCC, RHOA, RHOBTB1, RHOQ, RICTOR, RIPK1, RIPK2, RNASEH2A, RNF20, ROCK1, ROCK2, RP11-23D24.1, RPA1, RPA2, RPAP1, RPH3A, RPL11, RPL19, RPL24, RPS10, RPS13, RPS17, RPS20, RPS3, RPS6,
RPS6KA3, RPS6KA6, RPS6KB1, RPS7, RPS8, RSF1, S100A11, S1PR1, SACK1D, SART3, SEC14L1, SEC24C, SELP, SENP3, SEPTIN5, SEPTIN7, SEPTIN9, SERPINA1, SERPINB9, SERPINF1, SETD1A, SETD2, SETMAR, SF3B1, SFN,
SGO1, SGO2, SGPP1, SH3GL2, SH3RF3, SHCBP1, SIN3A, SIRT1, SIRT2, SKA1, SKA3, SLC14A2, SLC16A10, SLC1A1, SLC2A1, SLC2A2, SLC2A4, SLC4A1, SLC6A2, SLC9A8, SLK, SMAD2, SMAD3, SMAD4, SMARCA2,
SMARCA5, SMC1A, SMC4, SMG1, SNAP25, SNX1, SOD1, SP1, SP4, SPAG5, SPC24, SPDL1, SPEN, SPHK1, SPHK2, SRC, SSRP1, STAG1, STAT3, STAT6, STK33, STK39, SUGT1, SUMO1, SVIL,
SYK, TAB1, TAB3, TACC1, TACC2, TACC3, TAF12, TAL1, TANK, TAOK1, TAOK2, TARDBP, TBC1D1, TBC1D4, TBCD, TBL1X, TBL1XR1, TBX3, TCF3, TCF7L2, TCP1, TDP1, TERF1, TERT, TEX101,
TFDP1, TFPT, TFRC, THBS3, TIMELESS, TJP2, TLR4, TMPO, TNFAIP3, TNFAIP6, TNFRSF10A, TNFRSF1A, TNFRSF1B, TNKS, TONSL, TOP2A, TOPBP1, TP53, TP53BP1, TP53BP2, TP73, TPD52, TPD52L1, TPPP, TPR,
TPX2, TRAF2, TRAP1, TRIM28, TRIP6, TRMT1, TRPV1, TSC1, TSC2, TTK, TUBA1A, TUBA1B, TUBA1C, TUBA3E, TUBA4A, TUBA8, TUBB2A, TUBB3, TUBB4B, TUBGCP3, TXN, UBA1, UBE2S, UBR4, UBR5,
UBTF, UCK1, UCKL1, UCP1, UHRF1, UIMC1, UNG, USF1, USP1, USP10, USP16, USP19, USP36, USP8, VIM, VPS4B, VRK1, WDHD1, WEE1, WRN, WRNIP1, XPO1, XRCC1, XRCC5, XRCC6,
YWHAZ, YY1, ZBTB14, ZBTB18, ZC3HC1, ZHX2, ZNF217, ZWILCH
